Organism: Homo sapiens
Source: DSigDB
Evidence: PubChem bioassay activity

Targets (2):
- ABCB1 (ATP binding cassette subfamily B member 1)
- TDP1 (tyrosyl-DNA phosphodiesterase 1): Potency 2.9093 uM

Compound: piracetam
